Synthesis of PIPs at the early endosome membrane
Rattus norvegicus, Reactome, Enrichment Map gene sets

Identifier: R-RNO-1660516.1
Note: members projected from human orthologs

Genes (15):
- Fig4 (FIG4 phosphoinositide 5-phosphatase)
- Inpp4a (inositol polyphosphate-4-phosphatase type I A)
- Inpp4b (inositol polyphosphate-4-phosphatase type II B)
- Inpp5f (inositol polyphosphate-5-phosphatase F)
- Mtm1 (myotubularin 1)
- Mtmr12 (myotubularin related protein 12)
- Mtmr2 (myotubularin related protein 2)
- Mtmr4 (myotubularin related protein 4)
- Pi4k2a (phosphatidylinositol 4-kinase type 2 alpha)
- Pi4k2b (phosphatidylinositol 4-kinase type 2 beta)
- Pik3c2a (phosphatidylinositol-4-phosphate 3-kinase, catalytic subunit type 2 alpha)
- Pik3c3 (phosphatidylinositol 3-kinase, catalytic subunit type 3)
- Pik3r4 (phosphoinositide-3-kinase, regulatory subunit 4)
- Pikfyve (phosphoinositide kinase, FYVE-type zinc finger containing)
- Vac14 (VAC14 component of PIKFYVE complex)
